# cone dystrophy

Organism: Drosophila melanogaster
Source: Alliance of Genome Resources disease annotations
Evidence codes: IEA electronic annotation

A retinal disease that is characterized by the loss of cone cells, the photoreceptors responsible for both central and color vision.

Associated genes (1):
- yki (yorkie): implicated via orthology, IEA based on Yap1 (Mmu)

Further genes annotated to more specific terms (1):
Ca-Ma2d

Identifier: DOID:0050795
Synonyms: retinal cone dystrophy
Parent terms: is a retinal disease
Child terms with annotated genes: retinal cone dystrophy 4 (1)
